essential tremor
Caenorhabditis elegans, Alliance of Genome Resources disease annotations

A movement disorder that causes involuntary tremors, especially in the hands. It occurs alone without other neurological signs and symptoms.

Identifier: DOID:4990
Synonyms: benign essential tremor; benign essential tremors; essential tremors; familial tremor; familial tremors; hereditary essential tremor
Parent terms: is a Tremor
Child terms with annotated genes: essential tremor 1 (2); essential tremor 4 (1); essential tremor 5 (1)
Evidence codes: IEA electronic annotation

Associated genes (10):
- dop-2 (Dopamine receptor 2): implicated via orthology, IEA based on DRD3 (Hsa), Drd3 (Rno)
- dop-3 (Dopamine receptor 3): implicated via orthology, IEA based on DRD3 (Hsa)
- fust-1 (RNA-binding protein FUS): implicated via orthology, IEA based on FUS (Hsa)
- kcnl-1 (Calmodulin-binding domain-containing protein): implicated via orthology, IEA based on Kcnn2 (Rno)
- kcnl-2 (Calmodulin-binding domain-containing protein): implicated via orthology, IEA based on Kcnn2 (Rno)
- kcnl-3 (Small conductance calcium-activated potassium channel-like protein 3): implicated via orthology, IEA based on Kcnn2 (Rno)
- kcnl-4 (Calmodulin-binding domain-containing protein): implicated via orthology, IEA based on Kcnn2 (Rno)
- kvs-2 (BTB domain-containing protein): implicated via orthology, IEA based on KCNS2 (Hsa)
- kvs-4 (BTB domain-containing protein;putative voltage-gated potassium channel subunit kvs-4): implicated via orthology, IEA based on KCNS2 (Hsa)
- kvs-5 (BTB domain-containing protein): implicated via orthology, IEA based on KCNS2 (Hsa)

Further genes annotated to more specific terms (1):
ten-1
